# PD217962

Organism: Homo sapiens
Source: Probes & Drugs

Targets (6):
- CA1 (carbonic anhydrase 1): biochemical pActivity 5.97
- CA12 (carbonic anhydrase 12): biochemical pActivity 7.13
- CA2 (carbonic anhydrase 2): biochemical pActivity 6.06
- CA4 (carbonic anhydrase 4): biochemical pActivity 6.05
- CA7 (carbonic anhydrase 7): biochemical pActivity 6.02
- CA9 (carbonic anhydrase 9): biochemical pActivity 7.34
